Organism: Nakaseomyces glabratus CBS 138
Source: Gene Ontology annotations
Aspect: biological process
Evidence codes: IEA electronic annotation

Genes annotated directly (3):
- PFK1 (6-phosphofructokinase subunit alpha): acts upstream of or within, IEA
- PFK2 (6-phosphofructokinase subunit beta): acts upstream of or within, IEA
- CAGL0I05698g: acts upstream of or within, IEA

GO term: fructose 6-phosphate metabolic process
The chemical reactions and pathways involving fructose 6-phosphate, also known as F6P. The D-enantiomer is an important intermediate in glycolysis, gluconeogenesis, and fructose metabolism.
Identifier: GO:0006002
Synonyms: fructose 6-phosphate metabolism
Parent terms: is a organophosphate metabolic process; is a carbohydrate derivative metabolic process
